# TG(22:4(7Z,10Z,13Z,16Z)/18:1(11Z)/20:4(8Z,11Z,14Z,17Z))

Organism: Homo sapiens
Source: Harmonizome dataset HMDB Metabolites of Enzymes
Set type: metabolite
Association: protein-metabolite associations by manual literature curation
Measurement: association by literature curation

Genes (34):
APOA1 APOA4 APOA5 APOB APOC3 APOE CD36 CEL CES1 CETP CPT1A CPT1B CPT2 DGAT1 DGAT2 LIPA LIPC LIPE LIPF LIPG LPL MGLL MOGAT1 MOGAT2 MOGAT3
MTTP P4HB PLB1 PNLIP PNLIPRP1 PNLIPRP2 PNPLA3 PNPLA4 SLC27A1

Link: http://www.hmdb.ca/metabolites/HMDB54725
